Organism: Xenopus tropicalis
Source: Gene Ontology annotations
Aspect: cellular component
Evidence codes: IBA biological aspect of ancestor; IEA electronic annotation

Genes annotated directly (1):
- cdc40 (cell division cycle 40): part of, IEA; IBA

Genes annotated directly: part of, IBA (42):
aqr, bcas2, cwc15, cwc22, cwc27, ddx23, dhx16, dhx35, dhx8, eif4a3, ess2, frg1, hnrnpa0, hnrnpa1, hnrnpa2b1, hnrnpa3, isy1, lsm2, lsm3, magoh, phf5a, plrg1, pnn, ppie, ppil1,
ppil2, ppil3, prpf6, prpf8, rbmx2, sf3a1, sf3a2, sf3b1, sf3b2, snrnp40, snrpb, snrpd1, snrpd2, snrpf, snrpg, wdr83, zcchc8

Further genes annotated to more specific terms (3):
eftud2, syf2, xab2

GO term: catalytic step 2 spliceosome
A spliceosomal complex that contains three snRNPs, including U5, bound to a splicing intermediate in which the first catalytic cleavage of the 5' splice site has occurred. The precise subunit composition differs significantly from that of the catalytic step 1, or activated, spliceosome, and includes many proteins in addition to those found in the associated snRNPs.
Identifier: GO:0071013
Parent terms: is a spliceosomal complex; is a catalytic complex
Child terms with annotated genes: U2-type catalytic step 2 spliceosome (5)
